cardiolipin metabolic process
Macaca mulatta, Gene Ontology annotations

The chemical reactions and pathways involving cardiolipin, 1,3-bis(3-phosphatidyl)glycerol.

Identifier: GO:0032048
Synonyms: cardiolipin metabolism
Parent terms: is a phosphatidylglycerol metabolic process
Child terms with annotated genes: cardiolipin biosynthetic process (3); cardiolipin acyl-chain remodeling (4)
Aspect: biological process
Evidence codes: IEA electronic annotation; ISS sequence or structural similarity

Genes annotated directly (2):
- PNPLA8 (patatin like phospholipase domain containing 8): involved in, IEA
- TAFAZZIN (tafazzin, phospholipid-lysophospholipid transacylase): involved in, ISS

Further genes annotated to more specific terms (6):
ABHD18 HADHA PGS1 PLA2G6 PTPMT1 TAMM41
